# pyruvate fermentation to lactate

Organism: Sus scrofa
Source: Gene Ontology annotations
Aspect: biological process
Evidence codes: IBA biological aspect of ancestor; ISS sequence or structural similarity

The anaerobic chemical reactions and pathways resulting in the breakdown of pyruvate into D-lactate or L-lactate.

Genes annotated directly (2):
- LDHC (lactate dehydrogenase C): involved in, IBA | acts upstream of or within, ISS
- LDHB (lactate dehydrogenase B): involved in, IBA

Identifier: GO:0019244
Synonyms: lactate anabolism from pyruvate; lactate biosynthetic process from pyruvate; lactate formation from pyruvate; lactate synthesis from pyruvate
Parent terms: is a lactate metabolic process; is a pyruvate fermentation
